Organism: Sus scrofa
Source: Gene Ontology annotations
Aspect: molecular function
Evidence codes: IBA biological aspect of ancestor; IEA electronic annotation

Genes annotated directly (3):
- ACSS1: enables, IEA; IBA
- ACSS2: enables, IEA; IBA
- ACSS3: enables, IEA

GO term: acetyl-CoA synthetase activity
Catalysis of the reaction: acetate + ATP + CoA = acetyl-CoA + AMP + diphosphate.
Identifier: GO:0003987
Synonyms: acetate-CoA ligase activity; acetyl-coenzyme A synthetase activity
Parent terms: is a CoA-ligase activity
